Mbd2 (methyl-CpG binding domain protein 2)
Mus musculus, ChIP-Atlas target genes

Method: ChIP-seq peaks within 1 kb of the transcription start site, averaged over public experiments; at most 1,000 genes are listed

Genes ranked by mean peak score (244):
Oasl1, Asmt, Sfi1, Dux, Sspn, Crebzf, Npas4, Tecrl, Tmem115, Tmem267, Pgk1, Ddx23, Rps29, Glra1, Fyco1, Phb1, Vcpip1, Usp5, Cdca3, Dync1i2, Prcc, Hsph1, Ap2m1, H2-Q9, H2-Q7,
Phf12, 9430015G10Rik, Zcchc8, Dffa, Calcoco1, Gprin1, Mmachc, Ccdc163, Coq8a, Dmac1, Trpm6, Kif13b, Hormad1, Gspt1, Pafah2, Zscan22, Sharpin, Maf1, Pitx3, Gid4, Haus6, Snx27, Dagla, Naa38, Kif2c,
Cyb5d1, Smarcal1, Nprl2, Cyb561d2, Nop14, Grk4, Scrt1, Spata31e2, Gpr108, Chmp4b, Ints9, Hmbox1, Ifrd2, Sytl3, Zzz3, Palld, Nedd8, Gmpr2, Banp, Tmem43, Chchd4, Adh6b, Rangap1, H2-T3, Ube2g2,
Plch1, Med12l, Mrtfb, Unk, Tigd4, Fastkd1, Clpb, Timm22, Slc2a2, Ndc1, Casp8, Slc6a20a, Kif14, Phlda1, Fbxw2, Tsnaxip1, Ranbp10, Nudt13, M6pr, Ifne, Sirt2, Nfkbib, Kpna7, Gtpbp2, Aplnr,
Wdpcp, Mdh1, Vipas39, Arl14, Ahsa1, Thpo, Nr4a2, Cwc22, Gm13290, Gm13289, Gm13285, Gucy2e, Gstm6, Efcab12, Asb17, Tmem11, Zfyve1, Acbd6, Ttll9, Tigit, Commd3, Tigar, Tnp2, Mia2, Tpr,
Odr4, H2-T27, Or8s10, Hrc, Zfp691, Golgb1, Edem3, Tmem94, Cdk5, Celsr3, Zbtb46, Tenm3, Ifrd1, Gpr85, Akap7, Tamalin, Nalf1, Trpm8, Spdye4b, Rbak, Pemt, Kcnh7, Htra3, Btrc, Nudcd1,
Eny2, Cd200r1, Odf1, Limch1, Letmd1, Ptprf, Gal3st3, Eno2, Pprc1, Sec16b, Nsun7, Ifi44l, Ciita, Nop10, Lmo2, Invs, Erp44, Ptx3, Rpl31-ps12, Col12a1, Tdrd12, Or52b2, Taf13, Osbpl3, Krt10,
Slc7a7, Slc25a21, H2-T25, Fbxo38, Gml2, Gml, Dusp21, 1700028K03Rik, Rpgrip1l, Pdcd7, Fto, Ndufb5, Mrpl47, Cdc14a, Fundc2b, Rpl10l, Plce1, Eif5a2, Cdh8, Ppp1r27, 1110004F10Rik, Parp12, Or55b3, Noxa1, Kctd7,
Vkorc1, Ndn, Myadml2, Gtf2h4, Gm4779, Bicc1, 8030474K03Rik, Msl3l2, Gm13570, Slc24a4, Gm5617, Mgarp, Asz1, 4930579F01Rik, Abr, Slc8a1, Rfc4, Zfp882, Piwil1, Zfp239, Cd1d1, Bin2, 4933428M09Rik, Adam5, Kcnv2,
Commd1, Ttf2, Spx, Cacna1d, Tmt1a2, Methig1, Fetub, Bdnf, Or2w3, Krtap4-16, Adad1, Klhl41, Abcc3, Bach1, Lce1m, Zfp978, Ptchd3, Igf2bp1, Rbfox1
